Disease: Charcot-Marie-Tooth disease type 4G
Species: Xenopus tropicalis
Database: Alliance of Genome Resources disease annotations
Description: A Charcot-Marie-Tooth disease type 4 that has material basis in homozygous mutation in the HK1 gene on chromosome 10q22.
Identifier: DOID:0110196
Synonyms: Charcot-Marie-Tooth disease, autosomal recessive, type 4G; Charcot-Marie-Tooth disease, demyelinating, type 4G; Charcot-Marie-Tooth neuropathy type 4G; CMT4G; hereditary motor and sensory neuropathy Russe type; HMSNR
Parent terms: is a Charcot-Marie-Tooth disease type 4; is a autosomal recessive disease
Evidence codes: IEA electronic annotation

Associated genes (1):
- hk1 (hexokinase 1): implicated via orthology, IEA based on HK1 (Hsa)
